CORUM Protein Complexes
Organism: Homo sapiens
Source: Harmonizome
Proteins participating in complexes by manual literature curation

## ITGAV-ITGB3-ADAM23 complex
A protein complex that consists of an alphav-beta3 integrin complex bound to the transmembrane metallopeptidase ADAM23. (Gene Ontology, GO_0071067)
Genes: ADAM23, ITGAV, ITGB3

## P-TEFb-7SKRNA-HEXIM1 complex
Genes: CCNT1, CDK9, HEXIM1

## ITGA6-ITGB1-CD151 complex
A protein complex that consists of an alpha6-beta1 integrin complex bound to the tetraspanin CD151. (Gene Ontology, GO_0071059)
Genes: CD151, ITGA6, ITGB1

## IKBKG homotrimer complex
Genes: IKBKG

## PlexinA1-NRP1-SEMA3A complex
Genes: NRP1, PLXNA1, SEMA3A

## RAD9-RAD1-HUS1-POLB complex
Genes: HUS1, POLB, RAD1, RAD9A

## CHUK-IKBKB-IKBKG complex
Genes: CHUK, IKBKB, IKBKG

## TRF2-Rap1 complex II
Genes: POT1, TERF2, TERF2IP, TINF2

## Cbl-Crkl-Rapgef1 complex
Genes: CBL, CRKL, RAPGEF1

## Cd3d-Cd3g-Cd3e-Cd247 complex
Genes: CD247, CD3D, CD3E, CD3G

## ZNF198-SUMO1 complex
Genes: SUMO1, ZMYM2

## PIP complex
Genes: ILK, LIMS1, PARVA

## BRCA1-VCP complex
Genes: BRCA1, VCP

## ITGA4-ITGB1-CD47 complex
Genes: CD47, ITGA4, ITGB1

## HSP90-CIP1-FKBPL complex
Genes: CDKN1A, FKBPL, HSP90AA1

## ITGA3-ITGB1 complex
Genes: ITGA3, ITGB1

## PAC1-PAC2 complex
Genes: PSMG1, PSMG2

## MAD1L1-MAD2L1 complex
Genes: MAD1L1, MAD2L1

## EB1-APC-mDia2 complex
Genes: APC, DIAPH3, MAPRE1

## PGC-1-SRp40-SRp55-SRp75 complex
Genes: PPARGC1A, SRSF4, SRSF5, SRSF6

## Stat5a-Jak2 complex
Genes: JAK2, STAT5A

## ATM-NBS1 complex
Genes: ATM, NBN

## ARF-Mule complex
Genes: CDKN2A, HUWE1, NPM1

## SH3P2/OSTF1-CBL-SRC complex
Genes: CBL, OSTF1, SRC

## Pallidin-Mu complex
Genes: BLOC1S5, BLOC1S6

## CHL2-BMP2 complex
Genes: BMP2, CHRDL2

## DNMT1-G9a-PCNA complex
Genes: DNMT1, EHMT2, PCNA

## Ternary complex (TRAF2, FADD, TRADD)
Genes: FADD, TRADD, TRAF2

## CAND1-CUL4B-RBX1 complex
Genes: CAND1, CUL4B, RBX1

## BKCA-beta2AR-AKAP79 signaling complex
Genes: ADRB2, AKAP5, KCNMA1

